Organism: Caenorhabditis elegans
Source: Alliance of Genome Resources curated wild-type expression

Genes expressed here (1):
- lin-29 (C2H2-type domain-containing protein;Zinc finger transcription factor lin-29): (Nematoda Life Stage, immunohistochemistry) PMID:9986728

Structure: B.arapapa
Cell of male proctodeum, post-embryonic pedigree B.arapapa.
Identifier: WBbt:0004815
Parent terms: is a proctodeal cell
